hindlimb digit 3 phalanx pre-cartilage condensation
Mus musculus, Alliance of Genome Resources curated wild-type expression

Identifier: EMAPA:17730
Parent terms: is a hindlimb phalanx pre-cartilage condensation; part of hindlimb digit 3 mesenchyme
Aspect: anatomical structure

Genes expressed here (3):
- Rara (retinoic acid receptor, alpha): (TS21, RNA in situ) PMID:10842077
- Sox9 (SRY (sex determining region Y)-box 9): (TS21, RNA in situ) PMID:20034107
- Gli1 (GLI-Kruppel family member GLI1): (TS21, RNA in situ) PMID:11118883; (TS21, RNA in situ) PMID:9152005
